ZC3H12B
Homo sapiens, miEAA, NPInter mature

microRNAs (6):
hsa-miR-493-3p, hsa-miR-1183, hsa-miR-216a-3p, hsa-miR-3681-3p, hsa-miR-128-3p, hsa-miR-1185-5p
